Phenotype: abnormal b-wave shape
Species: Mus musculus
Database: Mouse Genome Informatics, Mammalian Phenotype annotations of single-gene genotypes
Description: any anomaly in the graphical representation of the b-wave in the electroretinogram; the b-wave represents the health of the inner layers of the retina, including the ON bipolar cells and the Muller cells
Identifier: MP:0012035
Parent terms: is a abnormal electroretinogram waveform feature
Child terms with annotated genes: abnormal b-wave amplitude (84)

Genes whose perturbation gives this phenotype (2):
- Cacna1f (calcium channel, voltage-dependent, alpha 1F subunit): Cacna1f<tm1.1Sdie>/Cacna1f<tm1.1Sdie> PMID:24163243; Cacna1f<tm1.1Sdie>/Y PMID:24163243; Cacna1f<tm1.1Sdie>/Y PMID:24466230; 1 more
- Lrp5 (low density lipoprotein receptor-related protein 5): Lrp5<tm1Dgen>/Lrp5<tm1Dgen> PMID:27524797

Further genes annotated to more specific terms (82):
Irf3 Bsg Rho Cwc27 Cnga3 Rp1 mt-Nd6 Mef2d Lztfl1 Atf6 Reep6 Hkdc1 Cep78 Fscn2 Asrgl1 Ctnna1 Tlcd3b Rs1 Agpat3 Sirt6 Rab28 Myo7a Ptpn6 Slc4a5 Ttll5
Gpr75 Cfap418 Slc38a8 Hsp90aa1 Impg2 Cfh Cyp4v3 Adam9 Sdccag8 Gt(ROSA)26Sor Cnga1 C3 Rpgr Tshr C3ar1 Gnat2 Crx Rbp4 Cx3cr1 Pcdh15 Tubgcp4 Cerkl Enkd1 Pitx2 Sod1
Rpgrip1 Rp2 Clcc1 Lrit3 Nmnat1 Mtnr1a Mapk8 Lpcat1 Grn Epg5 Fmr1 Samd7 Fam161a Epor Prph2 Adrb2 Eml1 nob10 Glra1 Fkrp Yap1 Hcar1 Rtbdn Tyr Mfrp
Mir183 rd24 Opn1mw Pcare Grm6 Cep250 Kl
